# abnormal adrenergic chromaffin cell morphology

Organism: Mus musculus
Source: Mouse Genome Informatics, Mammalian Phenotype annotations of single-gene genotypes

any structural anomaly of the neuroendocrine cells of the medulla of the adrenal gland that are innervated by the splanchnic nerve and that are responsible for epinephrine secretion

Genes whose perturbation gives this phenotype (1):
- Slc23a2 (solute carrier family 23 (nucleobase transporters), member 2): Slc23a2<tm1Nbm>/Slc23a2<tm1Nbm> PMID:12897061

Further genes annotated to more specific terms (3):
- Erbb3 (erb-b2 receptor tyrosine kinase 3)
- Nr3c1 (nuclear receptor subfamily 3, group C, member 1)
- Ret (ret proto-oncogene)

Identifier: MP:0003834
Synonyms: abnormal adrenergic chromaffin neuron
Parent terms: is a abnormal adrenal chromaffin cell morphology
Child terms with annotated genes: absent adrenergic chromaffin cells (2); adrenergic chromaffin cell hyperplasia (1)
